Transcription factor: HDGF (heparin binding growth factor)
Species: Homo sapiens
Database: TFLink, small-scale evidence

Targets (8):
- FZR1 (fizzy and cell division cycle 20 related 1): chromatin immunoprecipitation assay, inferred by curator [ReMap, TRRUST]; PMID 22247069, 29087512, 29126285
- SMYD1 (SET and MYND domain containing 1): inferred by curator [TRRUST]; PMID 29087512, 19162039
- VEGFA (vascular endothelial growth factor A): chromatin immunoprecipitation assay, inferred by curator [GTRD, ReMap, TRRUST]; PMID 21302807, 29126285, 14662017, 27924024, 29087512
- CDH1 (cadherin 1): inferred by curator [TRRUST]; PMID 22247069, 29087512
- VEGFB (vascular endothelial growth factor B): chromatin immunoprecipitation assay, inferred by curator [ReMap, TRRUST]; PMID 14662017, 29087512, 29126285
- VIM (vimentin): inferred by curator [TRRUST]; PMID 22247069, 29087512
- FAS (Fas cell surface death receptor): inferred by curator [TRRUST]; PMID 19710540, 29087512
- FASN (fatty acid synthase): chromatin immunoprecipitation assay, inferred by curator [ReMap, TRRUST]; PMID 19710540, 29087512, 29126285
